# 15520196-SuppTable4

Organism: Homo sapiens
Source: Harmonizome dataset GeneSigDB Published Gene Signatures
Set type: PubMedID
Association: gene-PubMedID associations by PubMedID of publication reporting gene signature
Measurement: association by data aggregation

Genes (88):
ABI2, ACTA1, ACTN3, ADA, AHCY, ANXA4, APEH, CAV1, CCL13, CD40, CD59, COPB1, COPS3, CP, CRY1, CSE1L, CTR9, DKK3, DYNC1I2, EBI3, FAM168A, FBLN1, FBN1, FKBP1A, FXR1,
GGA3, GLUD1, GNG11, GNL2, GNPDA1, GRK6, GSTP1, GYG1, HNF1B, HOXB2, HSD17B8, HTATSF1, IER2, IFNGR2, IGFBP7, IK, JAK1, KAT2B, KLHDC10, KPNA3, KRT8, LANCL1, LDHA, LGALS3BP, LIMS1,
LTBP2, MAGEA4, MLH1, MMP1, MPV17, MT1E, MYO5B, MYO9B, NCAPH, NONO, NPM1, NRG1, NUCLEOLIN, PGK1, PKN2, QPRT, RB1, RFC3, RPL10, SEMA3C, SMAD5, SMC1A, SOX9, STIL, SYNGR3,
SYNJ2, TCEA1, TCOF1, TM4SF18, TM4SF4, TNF, TNFAIP6, TPM1, TRIP6, TTLL4, TUBA3D, UGCG, YWHAE

Study: PMID:15520196
Link: http://genesigdb.org/genesigdb/signaturedetail.jsp?signatureId=15520196-SuppTable4
